Organism: Mus musculus
Source: CellMarker 2.0
Tissue: Hair follicle
Condition: normal

Marker genes (6):
- Tcf4 (transcription factor 4): experiment (PMID 22028024)
- Sox9 (SRY (sex determining region Y)-box 9): experiment (PMID 22028024)
- Nestin: experiment (PMID 29572802)
- Cd34 (CD34 antigen): experiment (PMID 27431243)
- Keratin 15: experiment (PMID 17011173)
- Lgr5 (leucine rich repeat containing G protein coupled receptor 5): experiment (PMID 22028024)

Cell type: Stem cell, Hair follicle
Cell Ontology: CL:0000034
Papers: Dynamic expression of Runx1 in skin affects hair structure. Mechanisms of development 2006 (PMID 17011173) | Lhx2 differentially regulates Sox9, Tcf4 and Lgr5 in hair follicle stem cells to promote epidermal regeneration after injury. Development (Cambridge, England) 2011 (PMID 22028024) | Peripheral-Nerve and Spinal-Cord Regeneration in Mice Using Hair-Follicle-Associated Pluripotent (HAP) Stem Cells. Methods in molecular biology (Clifton, N.J.) 2016 (PMID 27431243) | Hair Follicle-Associated Pluripotent (HAP) Stem Cells in Gelfoam Histoculture for Use in Spinal Cord Repair. Methods in molecular biology (Clifton, N.J.) 2018 (PMID 29572802)
